Regulator: HEXIM1 (HEXIM P-TEFb complex subunit 1)
Species: Homo sapiens
Database: RegNetwork

Targets (7):
- CCND1 (cyclin D1)
- CCNT1 (cyclin T1)
- CCNT2 (cyclin T2)
- CDK9 (cyclin dependent kinase 9)
- ESR1 (estrogen receptor 1)
- RELA (RELA proto-oncogene, NF-kB subunit)
- VEGFA (vascular endothelial growth factor A)
